# DDX39A

Organism: Homo sapiens
Source: miEAA, miRTarBase mature

microRNAs (10):
hsa-miR-652-3p hsa-miR-378a-3p hsa-miR-92a-3p hsa-miR-488-3p hsa-miR-4753-5p hsa-miR-6768-3p hsa-miR-421 hsa-miR-5681a hsa-miR-99b-5p hsa-miR-6730-5p
